# response to peptide

Organism: Mus musculus
Source: Gene Ontology annotations
Aspect: biological process
Further genes annotated only to more specific terms: 1169
Evidence codes: IDA direct assay; IEA electronic annotation; IMP mutant phenotype; ISO sequence orthology; ISS sequence or structural similarity

Any process that results in a change in state or activity of a cell or an organism (in terms of movement, secretion, enzyme production, gene expression, etc.) as a result of a peptide stimulus.

Genes annotated directly (12):
- Abcc2 (ATP-binding cassette, sub-family C member 2): acts upstream of or within, IDA PMID:27834195
- Carns1 (carnosine synthase 1): acts upstream of or within, IMP (occurs in brain; has input carnosine) PMID:35641020; IMP (occurs in brain; has input anserine) PMID:35641020; IMP (occurs in gastrocnemius muscle; has input carnosine) PMID:35641020; IMP (occurs in gastrocnemius muscle; has input anserine) PMID:35641020; 2 more
- Gal (galanin and GMAP prepropeptide): involved in, ISO
- Fchsd1 (FCH and double SH3 domains 1): acts upstream of or within, IDA PMID:34168078
- Mrgpra1 (MAS-related GPR, member A1): acts upstream of or within, IMP PMID:30657454
- Abcc9 (ATP-binding cassette, sub-family C member 9): acts upstream of or within, IMP PMID:11934987
- Fabp1 (fatty acid binding protein 1, liver): acts upstream of or within, ISS PMID:15466390
- Oprl1 (opioid receptor-like 1): involved in, ISO
- Fbn1 (fibrillin 1): involved in, IMP (occurs in endothelial cell) PMID:12485443
- Pxn (paxillin): involved in, ISO
- Slco1b2 (solute carrier organic anion transporter family, member 1b2): acts upstream of or within, IMP PMID:18296417
- Col6a1 (collagen, type VI, alpha 1): acts upstream of or within, IMP PMID:24852368

Genes annotated directly: involved in, ISO; IEA (4):
- Crk (Crk proto-oncogene, adaptor protein)
- Hcrt (hypocretin)
- Penk (preproenkephalin)
- Serpinf1 (serine (or cysteine) peptidase inhibitor, clade F, member 1)

Genes annotated directly: involved in, IEA (4):
Calr, Avp, Aanat, Atp5f1b

Identifier: GO:1901652
Parent terms: is a response to chemical
Child terms with annotated genes: response to cytokine (1168); cellular response to peptide (9)
